# insulin-like growth factor ii binding

Organism: Homo sapiens
Source: Harmonizome dataset GO Molecular Function Annotations
Set type: molecular function
Association: gene-molecular function associations from curated gene annotations
Measurement: association by literature curation

Interacting selectively and non-covalently with insulin-like growth factor II. (Gene Ontology, GO_0031995)

Genes (8):
- IGFBP2 (insulin like growth factor binding protein 2)
- INSR (insulin receptor)
- IGFBP3 (insulin like growth factor binding protein 3)
- IGF2R (insulin like growth factor 2 receptor)
- IGFBP6 (insulin like growth factor binding protein 6)
- IGFBP4 (insulin like growth factor binding protein 4)
- IGFBP1 (insulin like growth factor binding protein 1)
- IGFBP5 (insulin like growth factor binding protein 5)

Link: http://amigo.geneontology.org/amigo/term/GO:0031995
